Therapeutic Target Database, clinical trial target

Drugs by highest clinical status
Phase 3: VB-111 (modulator)
Phase 2: DE-098; APG-101 (inhibitor)
Phase 1: APO-010 (binder)
Investigative: F61F12; APG-103 (inhibitor); 2-aminophenoxazine-3-one

Function: The adapter molecule FADD recruits caspase-8 to the activated receptor. The resulting death-inducing signaling complex (DISC) performs caspase-8 proteolytic activation which initiates the subsequent cascade of caspases (aspartate-specific cysteine proteases) mediating apoptosis. FAS-mediated apoptosis may have a role in the induction of peripheral tolerance, in the antigen-stimulated suicide of mature T-cells, or both. The secreted isoforms 2 to 6 block apoptosis (in vitro). Receptor for TNFSF6/FASLG.
Class: Cytokine receptor
Synonyms: Tumor necrosis factor receptor superfamily member 6; TNFRSF6; FASLG receptor; FAS1; CD95; Apoptosis-mediating surface antigen FAS; Apo-1 antigen; APT1
Gene: FAS
Target: Apoptosis mediating surface antigen FAS (FAS)
